Organism: Schizosaccharomyces pombe
Source: Gene Ontology annotations
Aspect: biological process
Evidence codes: IEA electronic annotation

Genes annotated directly: involved in, IEA (5):
met10, sir1, sua1, met16, met14

GO term: hydrogen sulfide biosynthetic process
The chemical reactions and pathways resulting in the formation of hydrogen sulfide, H2S.
Identifier: GO:0070814
Synonyms: hydrogen sulfide anabolism; hydrogen sulfide biosynthesis; hydrogen sulfide formation; hydrogen sulfide synthesis; hydrogen sulphide biosynthesis; hydrogen sulphide biosynthetic process
Parent terms: is a sulfur compound biosynthetic process; is a hydrogen sulfide metabolic process
